Organism: Bos taurus
Source: Gene Ontology annotations
Aspect: biological process
Evidence codes: IBA biological aspect of ancestor; IEA electronic annotation; ISS sequence or structural similarity

Genes annotated directly (5):
- NEK2 (NIMA related kinase 2): involved in, IEA
- KNSTRN (kinetochore localized astrin (SPAG5) binding protein): involved in, IEA; IBA
- SPAG5 (sperm associated antigen 5): involved in, IEA
- CDC42 (cell division cycle 42): involved in, ISS
- ECT2 (epithelial cell transforming 2): involved in, IEA

Further genes annotated to more specific terms (5):
SIRT2, KAT2B, AURKB, KAT5, CDK1

GO term: regulation of attachment of spindle microtubules to kinetochore
Any process that modulates the frequency, rate or extent of the attachment of spindle microtubules to the kinetochore.
Identifier: GO:0051988
Synonyms: regulation of kinetochore-microtubule attachment
Parent terms: is a regulation of cell cycle process
Regulates: regulates attachment of spindle microtubules to kinetochore
Child terms with annotated genes: positive regulation of attachment of spindle microtubules to kinetochore (4); regulation of attachment of mitotic spindle microtubules to kinetochore (4)
